Disease: carotid stenosis
Species: Xenopus laevis
Database: Alliance of Genome Resources disease annotations
Description: Narrowing or stricture of any part of the CAROTID ARTERIES, most often due to atherosclerotic plaque formation. Ulcerations may form in atherosclerotic plaques and induce THROMBUS formation. Platelet or cholesterol emboli may arise from stenotic carotid lesions and induce a TRANSIENT ISCHEMIC ATTACK; CEREBROVASCULAR ACCIDENT; or temporary blindness (AMAUROSIS FUGAX). (From Adams et al., Principles of Neurology, 6th ed, pp 822-3)
Identifier: DOID:13001
Synonyms: Carotid Artery Narrowing; Carotid Artery Narrowings; Carotid Artery Plaque; Carotid Artery Plaques; Carotid Artery Stenoses; Carotid Artery Stenosis
Parent terms: is a carotid artery disease; is a Arterial Occlusive Diseases
Evidence codes: IEA electronic annotation

Associated genes (13):
- f2.L (coagulation factor II, thrombin L homeolog): implicated via orthology, IEA based on F2 (Hsa)
- f2.S (coagulation factor II, thrombin S homeolog): implicated via orthology, IEA based on F2 (Hsa)
- fabp2.L (fatty acid binding protein 2 L homeolog): implicated via orthology, IEA based on FABP2 (Hsa)
- fabp2.S (fatty acid binding protein 2 S homeolog): implicated via orthology, IEA based on FABP2 (Hsa)
- il10.L (interleukin 10 L homeolog): implicated via orthology, IEA based on IL10 (Hsa)
- il10.S (interleukin 10 S homeolog): implicated via orthology, IEA based on IL10 (Hsa)
- mmp1.L (matrix metallopeptidase 1 L homeolog): implicated via orthology, IEA based on MMP1 (Hsa)
- mmp1.S (matrix metallopeptidase 1 S homeolog): implicated via orthology, IEA based on MMP1 (Hsa)
- mmp3.L (matrix metallopeptidase 3 L homeolog): implicated via orthology, IEA based on MMP3 (Hsa)
- mthfr.L (methylenetetrahydrofolate reductase (NAD(P)H) L homeolog): implicated via orthology, IEA based on MTHFR (Hsa)
- mthfr.S (methylenetetrahydrofolate reductase (NAD(P)H) S homeolog): implicated via orthology, IEA based on MTHFR (Hsa)
- pla2g7.L (phospholipase A2 group VII L homeolog): marker via orthology, IEA based on PLA2G7 (Hsa)
- ptgis.L (prostaglandin I2 (prostacyclin) synthase L homeolog): implicated via orthology, IEA based on PTGIS (Hsa)
